Organism: Schizosaccharomyces pombe
Source: PomBase single-locus phenotype annotations

Genes whose perturbation gives this phenotype (2):
- spo5 (meiotic RNA-binding protein 1): spo5delta (deletion, microscopy) PMID:16896214; spo5-N (partial_amino_acid_deletion, Not assayed or wild type, microscopy) PMID:16896214; spo5-C (partial_amino_acid_deletion, Not assayed or wild type, microscopy) PMID:16896214
- npg1 (GTPase regulator): npg1(1-412) (partial_amino_acid_deletion, Not assayed or wild type, microscopy) PMID:25146394; npg1delta (deletion, microscopy) PMID:25146394

Further genes annotated to more specific terms (52):
- cnp1 (centromere-specific histone H3 CENP-A)
- act1 (actin)
- spo13 (protein Spo13)
- its3 (1-phosphatidylinositol-4-phosphate 5-kinase)
- bqt2 (bouquet formation protein Bqt2)
- hhp2 (serine/threonine protein kinase (CK1 family) Hhp2)
- pli1 (SUMO E3 ligase Pli1)
- moa1 (meikin)
- hta2 (histone H2A beta)
- hhp1 (serine/threonine protein kinase (CK1 family) Hhp1)
- sid4 (SIN component scaffold protein Sid4)
- rec10 (meiotic recombination protein Rec10)
- myo1 (myosin I myo1)
- bub1 (protein kinase Bub1)
- dhc1 (dynein heavy chain, minus-end directed microtubule motor Dhc1)
- mug20 (protein mug20)
- dis1 (TOG/XMAP215 microtubule plus end tracking polymerase Dis1)
- byr4 (two-component GAP Byr4)
- plo1 (Polo kinase Plo1)
- hta1 (histone H2A alpha)
- spo7 (ArfGEF Spo7)
- alp7 (kinetochore-associated protein Alp7)
- spc7 (outer kinetochore KNL network protein, KNL-1 family member, blinkin, Spc7)
- spo15 (mitotic and meiotic spindle pole body protein, gamma tubulin complex linker-related Spo15)
- nuf2 (protein Nuf2)
- fim1 (fimbrin)
- par1 (serine/threonine protein phosphatase PP2A regulatory subunit B-56 Par1)
- sgo1 (shugoshin Sgo1)
- atg7 (activating enzyme Atg7p)
- rec27 (meiotic recombination protein Rec27)
- bqt1 (bouquet formation protein Bqt1)
- rec12 (DNA topoisomerase type II (DSB-forming) Rec12/Spo11)
- sad1 (protein Sad1)
- dli1 (meiotic dynein intermediate light chain Dli1/Dil1)
- cnp3 (centromere protein)
- rec25 (meiotic recombination protein Rec25)
- mmb1 (mitochondrial microtubule binder Mmb1)
- nup132 (nucleoporin, WD repeat Nup132)
- ypt3 (Rab11 family GTPase Ypt3)
- cdc31 (centrin)
- rec8 (meiotic cohesin complex kleisin subunit Rec8)
- taz1 (telomere length regulator)
- cdc16 (two-component GAP Cdc16)
- end4 (clathrin adaptor End4)
- swi6 (heterochromatin (HP1) family chromodomain protein Swi6)
- cdc11 (SIN component scaffold protein cdc11)
- cdc2 (cyclin-dependent protein kinase Cdk1/Cdc2)
- dnm1 (dynamin-related GTPase Dnm1)
- cut12 (protein Cut12)
- cam1 (calmodulin)
- mcp6 (horsetail movement protein Hrs1/Mcp6)
- cdc25 (protein tyrosine phosphatase Cdc25)

Phenotype: abnormal protein localization during meiosis
A cell phenotype that affects the localization of a protein in a cell during one or both meiotic nuclear divisions. A protein may be observed in a place where it is not normally found, absent from a place where it is normally found, or both.
Identifier: FYPO:0003549
Synonyms: abnormal cellular protein localisation during meiosis; abnormal cellular protein localization during meiosis; abnormal protein localisation during meiosis; abnormal protein localization during meiotic nuclear division
Parent terms: is a abnormal protein localization during meiotic cell cycle
Child terms with annotated genes: abnormal protein localization to linear element (6); abnormal protein localization to meiotic spindle pole body (20); decreased protein localization to prospore membrane during meiosis II (2); decreased protein localization to prospore membrane during meiosis II with protein mislocalized to plasma membrane (2); abolished protein localization to prospore membrane during meiosis II with protein mislocalized to plasma membrane (1); abnormal protein localization to heterochromatin during meiosis (1); abnormal protein localization to kinetochore during meiosis (14); abnormal protein localization to meiotic spindle (4); normal protein localization to centromere during meiotic prophase II (2); decreased protein localization to cell cortex during meiotic prophase I (2); decreased protein localization to cell tip during meiosis (2); decreased mitochondrion localization to cell tip during meiosis (2)
